Gene set: hypotrichosis
Species: Homo sapiens
Database: Harmonizome dataset DISEASES Text-mining Gene-Disease Association Evidence Scores
Description: A hair disease that is characterized by sparse hair on the scalp resulting from abnormal hair follicle development and has_material_basis in mutations in proteins involved in hair growth, division or proliferation of cells within hair follicles. (Human Disease Ontology, DOID_4535)
Set type: disease
Association: gene-disease associations from automated text-mining of biomedical literature
Measurement: association by text-mining

Genes (457):
DSG4 LPAR6 LIPH LPP MBTPS2 VDR KRT74 BTD KRT86 SOX18 HOXC13 HR KRT15 EDA2R AIRE EBP AR CDSN FOXN1 KRT85 IKBKG CD4 DCAF17 KRT71 SHBG
CLEC2A APCDD1 TXNL1 SRD5A2 PKP1 EPS8L3 RBM28 POMC KRT81 SLC39A4 TOP1 PLEKHG7 RIN2 CYP27B1 COL17A1 KRT33B EGFR ERBB2 ALPG ALPP ALPL CD200 FGF5 FLG LMNA
KRT14 HLCS ZDHHC13 EDA HLA-C POC1A IFRD2 FIBP DSP KRT37 MSS51 CRISP1 NISCH HACD3 RASSF9 SNRPE KRT17 IKZF4 FGF18 ULBP3 ZNF271P ALX4 DHODH LCE5A SLITRK1
TCHH IVL ARMC9 KRT83 ZNF397 CDAN1 PGGT1B CYP24A1 ALB DSC3 HTRA1 ICAM1 STX17 MED4 DSG1 DSC2 PINX1 GJB2 JUP LORICRIN TRPS1 VEZT FGF7 IFNA2 CCDC88B
CYCS CSF3 TRPV3 ST14 MED1 INS IGF1 SULT2A1 TYMS KLK3 ZNF396 OAT HSD3B1 IL1A GJB6 DKK1 GSDMA NPHS1 PRSS8 MORC3 NPS DAGLB ESR1 ERAL1 WNT10A
PLCD3 CDH3 MLPH CTSV EDARADD TGFB1 TNF KRT24 IL2 EFNA3 IFNA1 RPL21 HLA-B GOT1 LEF1 SHH SLC22A14 KRT6A PTH DCLRE1C KRT75 PIMREG KCNE2 FOXK1 GOT2
SRD5A1 OTUD4 CRH ARAP3 PLXNA1 KRT1 STS FASLG RNF216 OTUD4P1 SVIL TNFRSF1B TRH ZNF24 CD79A PTPN22 TAC1 HLA-A ZNF12 WDR11 PLCD1 LCK TAB2 KDM5A P4HA1
HSPA1B KRT16 DYNLT4 FOXK2 NCOR1 LAMB3 ANTXR1 FPR2 MGP CTLA4 NECTIN1 FOXC2 LPAR4 UTP4 IL1RN PTCH2 PPP4C SLC39A1 MS4A2 HSD17B1P1 CRTAM PRKDC EDAR PROCR LPAR5
OFD1 DGAT1 MIF FBF1 WNT3A SPINT1 HRNR DPP9 IL2RA DBI MX1 APOL2 KLRK1 COX5A DCPS NDUFS7 MLX ZMPSTE24 DPP8 IL1B GGN PGR NECTIN4 CRHR1 SLC24A4
GNA12 CXCR3 RORA SOX21 EHMT2 FTL FTH1 KRT38 IL3 MMP8 ALX3 CD34 RAG1 ALX1 NTF4 PRL HTR3A TMPO ASIP JPT1 TG GZMB AXIN2 DMTN WDR13
BAAT CHURC1 KDM4A NSDHL HOXA3 TPO GGT1 MC2R KIR2DS4 KAT6B PAICS SKIL GPX2 GPC6 HLA-DMB ZNHIT2 KDM4C TTC12 CALCA TRPV5 SETD7 CXCL9 GPX1 HLA-DQA1 GCNA
HGFAC IL31 TYMP HLA-DQA2 SLC30A4 PSIP1 NOTCH4 HSPA1A STUB1 SHARPIN PMEL SELENOS INCENP C3 DSG3 FOXP3 CKAP4 WRN CBS SLC39A2 TGM1 CREB3L4 SCD DNTT SLC5A11
CRHR2 SRY CA6 IL16 FST STK24 BAX HDAC1 CLTB TXNRD1 CABIN1 C12orf57 CACNB4 PIDD1 NDUFS2 MAGEE1 WASL GNLY GGT2P ZNF365 BAG4 FZD3 PRDX5 LGR4 SLC7A4
VCAN TXNRD2 TRPV6 TH KDM4B SCAP PDSS1 CXCL10 FGFR2 CFP NEXN HDAC2 MYLIP KRT2 GLI1 GPX4 ICAM2 PAX1 TP53 FMN2 ZKSCAN7 TNFRSF19 AFDN NGFR HDAC9
CRP NTF3 BMAL1 PTGDR2 KNL1 PTGDR SMO HERC2 CD8B APPL1 PDE9A CST6 STAR TACR1 RECQL4 CDK13 CD33 HLA-DRB5 SLC6A15 LAMA5 HSD17B6 CTSL VPS33B PMP2 CDK2
ERBB3 FOXQ1 CYP21A2 CYP2C8 PTPN12 FA2H CLDN1 PTPRD MRS2 CMAS MSX2 PSMA2 RXRA HLA-DRB1 BTNL2 EGLN2 IFNG TLR1 MME B3GAT1 HLA-DQB1 SP100 FAIM2 PTPN11 CD44
NCAM1 ASRGL1 HDAC7 PNLIP ICOSLG ORM1 KLRC2 IL18R1 USP9X CLEC16A MYBPC1 KLF10 MBD4 AFG2A IGFBP3 F10 MECOM FCRL3 AGO2 CCL27 MICA CD40 TIA1 IL18BP TBX21
JAK1 C5 NGF LRBA CCR8 B2M PMS2 CD19 EREG SHOX CD80 SOD2 NELFCD KDM1A OR10R2 CRHBP F2 WAS NR3C1 TGM3 GART GCGR IGLV2-8 FRAS1 SIN3A
NES MCAT IL7R GPX5 OCA2 RPL22 TRAF1
